acyltransferase activity
Xenopus laevis, Gene Ontology annotations

Catalysis of the transfer of an acyl group from one compound (donor) to another (acceptor).

Identifier: GO:0016746
Synonyms: transferase activity, transferring acyl groups
Parent terms: is a transferase activity
Child terms with annotated genes: acyltransferase activity, transferring groups other than amino-acyl groups (207); aminoacyltransferase activity (399); acyltransferase activity, acyl groups converted into alkyl on transfer (7); amino acid acyltransferase activity (6)
Aspect: molecular function
Further genes annotated only to more specific terms: 540
Evidence codes: IEA electronic annotation

Genes annotated directly: enables, IEA (82):
- zdhhc4.L (zinc finger DHHC-type containing 4 L homeolog)
- aup1.S (AUP1, lipid droplet regulating VLDL assembly factor S homeolog)
- dbt.S (dihydrolipoamide branched chain transacylase E2 S homeolog)
- crat.L (carnitine O-acetyltransferase b L homeolog)
- dbt.L (dihydrolipoamide branched chain transacylase E2 L homeolog)
- gpam.S (glycerol-3-phosphate acyltransferase, mitochondrial S homeolog)
- scp2.L (sterol carrier protein 2 L homeolog)
- gnpat.S (glyceronephosphate O-acyltransferase S homeolog)
- agpat5.L (1-acylglycerol-3-phosphate O-acyltransferase 5 L homeolog)
- zdhhc16.S (zinc finger, DHHC-type containing 16 S homeolog)
- hmgcs1.S (3-hydroxy-3-methylglutaryl-CoA synthase 1 S homeolog)
- zdhhc20.L (zinc finger, DHHC-type containing 2 L homeolog)
- dnz1.L (DNZDHHC/NEW1 zinc finger protein 11 L homeolog)
- lclat1.S (lysocardiolipin acyltransferase 1 S homeolog)
- tmem68.S (transmembrane protein 68 S homeolog)
- agpat4.L (1-acylglycerol-3-phosphate O-acyltransferase 4 L homeolog)
- lpcat4.S (lysophosphatidylcholine acyltransferase 4 S homeolog)
- zdhhc23.L (zinc finger, DHHC-type containing 23 L homeolog)
- zdhhc3.L (zinc finger DHHC-type containing 3 L homeolog)
- hadhb.L (hydroxyacyl-CoA dehydrogenase trifunctional multienzyme complex subunit beta L homeolog)
- zdhhc13.L (zinc finger DHHC-type containing 13 L homeolog)
- zdhhc6.S (zinc finger DHHC-type containing 6 S homeolog)
- hmgcs1.L (3-hydroxy-3-methylglutaryl-CoA synthase 1 L homeolog)
- zdhhc8.L (zinc finger DHHC-type containing 8 L homeolog)
- zdhhc6.L (zinc finger DHHC-type containing 6 L homeolog)
- zdhhc1.S (zinc finger DHHC-type containing 1 S homeolog)
- zdhhc21.S (zinc finger DHHC-type containing 21 S homeolog)
- zdhhc7.S (zinc finger DHHC-type containing 7 S homeolog)
- acat2.L (acetyl-CoA acetyltransferase 2 L homeolog)
- lpcat2.S (lysophosphatidylcholine acyltransferase 2 S homeolog)
- agpat3.L (1-acylglycerol-3-phosphate O-acyltransferase 3 L homeolog)
- cpt2.S (carnitine palmitoyltransferase 2 S homeolog)
- chat.L (choline O-acetyltransferase L homeolog)
- tmem68.L (transmembrane protein 68 L homeolog)
- zdhhc5.L (zinc finger, DHHC-type containing 5 L homeolog)
- gpat4.L (glycerol-3-phosphate acyltransferase 4 L homeolog)
- zdhhc8.S (zinc finger DHHC-type containing 8 S homeolog)
- dlat.L (dihydrolipoamide S-acetyltransferase L homeolog)
- agpat3.S (1-acylglycerol-3-phosphate O-acyltransferase 3 S homeolog)
- zdhhc9.L (zinc finger DHHC-type containing 9 L homeolog)
- zdhhc2.L (zinc finger DHHC-type containing 2 L homeolog)
- oxsm.S (3-oxoacyl-ACP synthase, mitochondrial S homeolog)
- lpcat1.S (lysophosphatidylcholine acyltransferase 1 S homeolog)
- zdhhc9.S (zinc finger DHHC-type containing 9 S homeolog)
- dlst.L (dihydrolipoamide S-succinyltransferase (E2 component of 2-oxo-glutarate complex) L homeolog)
- dlst.S (dihydrolipoamide S-succinyltransferase (E2 component of 2-oxo-glutarate complex) S homeolog)
- agpat1.L (1-acylglycerol-3-phosphate O-acyltransferase 1 L homeolog)
- zdhhc2.S (zinc finger DHHC-type containing 2 S homeolog)
- hadhb.S (hydroxyacyl-CoA dehydrogenase trifunctional multienzyme complex subunit beta S homeolog)
- zdhhc7.L (zinc finger DHHC-type containing 7 L homeolog)
- pdhx.L (pyruvate dehydrogenase complex component X L homeolog)
- agpat4.S (1-acylglycerol-3-phosphate O-acyltransferase 4 S homeolog)
- zdhhc3.S (zinc finger DHHC-type containing 3 S homeolog)
- zdhhc17.S (zinc finger DHHC-type containing 17 S homeolog)
- acaa2.L (acetyl-CoA acyltransferase 2 L homeolog)
- zdhhc20.S (zinc finger, DHHC-type containing 2 S homeolog)
- lpgat1.S (lysophosphatidylglycerol acyltransferase 1 S homeolog)
- acat1.L (acetyl-CoA acetyltransferase 1 L homeolog)
- acaa1.L (acetyl-CoA acyltransferase 1 L homeolog)
- pigw.S (phosphatidylinositol glycan anchor biosynthesis class W S homeolog)
- agpat2.S (1-acylglycerol-3-phosphate O-acyltransferase 2 S homeolog)
- gpat4.S (glycerol-3-phosphate acyltransferase 4 S homeolog)
- zdhhc17.L (zinc finger DHHC-type containing 17 L homeolog)
- zdhhc21.L (zinc finger DHHC-type containing 21 L homeolog)
- crata.L (carnitine O-acetyltransferase a L homeolog)
- acat1.S (acetyl-CoA acetyltransferase 1 S homeolog)
- cpt1al.L (carnitine palmitoyltransferase 1A (liver) like L homeolog)
- lpcat4.L (lysophosphatidylcholine acyltransferase 4 L homeolog)
- crat.S (carnitine O-acetyltransferase b L homeolog)
- cpt2.L (carnitine palmitoyltransferase 2 L homeolog)
- acat2.S (acetyl-CoA acetyltransferase 2 S homeolog)
- agpat1.S (1-acylglycerol-3-phosphate O-acyltransferase 1 S homeolog)
- zdhhc14.S (zinc finger DHHC-type containing 14 S homeolog)
- zdhhc12.L (zinc finger DHHC-type containing 12 L homeolog)
- cpt1b.L (carnitine palmitoyltransferase 1B L homeolog)
- tafazzin.L (tafazzin, phospholipid-lysophospholipid transacylase L homeolog)
- pdhx.S (pyruvate dehydrogenase complex component X S homeolog)
- fasn.L (fatty acid synthase L homeolog)
- gpam.L (glycerol-3-phosphate acyltransferase, mitochondrial L homeolog)
- lpgat1.L (lysophosphatidylglycerol acyltransferase 1 L homeolog)
- gpat3.L (glycerol-3-phosphate acyltransferase 3 L homeolog)
- zdhhc24.L (zinc finger, DHHC-type containing 24 L homeolog)
